GO term: modulation of chemical synaptic transmission
Species: Macaca mulatta
Database: Gene Ontology annotations
Description: Any process that modulates the frequency or amplitude of synaptic transmission, the process of communication from a neuron to a target (neuron, muscle, or secretory cell) across a synapse. Amplitude, in this case, refers to the change in postsynaptic membrane potential due to a single instance of synaptic transmission.
Identifier: GO:0050804
Synonyms: regulation of chemical synaptic transmission; regulation of synaptic transmission
Parent terms: is a regulation of trans-synaptic signaling
Regulates: regulates chemical synaptic transmission
Child terms with annotated genes: regulation of synaptic transmission, cholinergic (2); regulation of synaptic transmission, dopaminergic (4); regulation of synaptic transmission, GABAergic (14); regulation of neurotransmitter secretion (45); regulation of synaptic plasticity (103); negative regulation of synaptic transmission (13); positive regulation of synaptic transmission (69); regulation of synaptic transmission, glutamatergic (34); regulation of synaptic transmission, glycinergic (2); modulation of excitatory postsynaptic potential (18); regulation of modification of synapse structure, modulating synaptic transmission (2); postsynaptic modulation of chemical synaptic transmission (22); presynaptic modulation of chemical synaptic transmission (34); regulation of translation at synapse, modulating synaptic transmission (4); trans-synaptic signaling, modulating synaptic transmission (19); regulation of spontaneous synaptic transmission (4); regulation of trans-synaptic signaling by endocannabinoid, modulating synaptic transmission (1); regulation of neuromuscular synaptic transmission (1)
Aspect: biological process
Evidence codes: IBA biological aspect of ancestor; IEA electronic annotation

Genes annotated directly: involved in, IBA (26):
A0A1D5QE29, ABR, BDNF, CPLX1, CPLX3, CPLX4, DLGAP1, DLGAP4, GRIA2, GRIA3, GRIA4, GRID1, GRID2, GRIK1, GRIK3, GRIK4, GRIK5, GRIN3A, GRIN3B, LOC716637, LRRC4, NLGN3, NTF3, NTF4, NXPH2,
NXPH3

Genes annotated directly: involved in, IEA (57):
- PLCB4 (phospholipase C beta 4)
- GNAI2 (G protein subunit alpha i2)
- NTNG1 (netrin G1)
- GPER1 (G protein-coupled estrogen receptor 1)
- NLGN4X (neuroligin 4 X-linked)
- PFN1 (profilin 1)
- RTN4 (reticulon 4)
- PLPPR4 (phospholipid phosphatase related 4)
- GRIN2C (glutamate ionotropic receptor NMDA type subunit 2C)
- RGS14 (regulator of G protein signaling 14)
- MAPK9 (mitogen-activated protein kinase 9)
- PRKAR1B (protein kinase cAMP-dependent type I regulatory subunit beta)
- A0A5F7ZBM9
- CAMKV (CaM kinase like vesicle associated)
- CACNA1A (calcium voltage-gated channel subunit alpha1 A)
- FYN (FYN proto-oncogene, Src family tyrosine kinase)
- ARHGAP44 (Rho GTPase activating protein 44)
- BAIAP3 (BAI1 associated protein 3)
- NPTN (neuroplastin)
- EPHA7 (EPH receptor A7)
- CDKL5 (cyclin dependent kinase like 5)
- PTN (pleiotrophin)
- SYNGAP1 (synaptic Ras GTPase activating protein 1)
- GRIN2A (glutamate ionotropic receptor NMDA type subunit 2A)
- RELN (reelin)
- WNT3A (Wnt family member 3A)
- PRKAR2B (protein kinase cAMP-dependent type II regulatory subunit beta)
- LRRK2 (leucine rich repeat kinase 2)
- CNTNAP4 (contactin associated protein family member 4)
- SLC6A6 (solute carrier family 6 member 6)
- DGKE (diacylglycerol kinase epsilon)
- EPHB1 (EPH receptor B1)
- ARC (activity regulated cytoskeleton associated protein)
- CACNA1B (calcium voltage-gated channel subunit alpha1 B)
- TNR (tenascin R)
- PTPRS (protein tyrosine phosphatase receptor type S)
- LRFN2 (leucine rich repeat and fibronectin type III domain containing 2)
- NRG3 (neuregulin 3)
- CDH11 (cadherin 11)
- PAFAH1B1 (platelet activating factor acetylhydrolase 1b regulatory subunit 1)
- SYP (synaptophysin)
- GLRA2 (glycine receptor alpha 2)
- EIF4EBP2 (eukaryotic translation initiation factor 4E binding protein 2)
- RPS6KB1 (ribosomal protein S6 kinase B1)
- TNF (tumor necrosis factor)
- STX3 (syntaxin 3)
- CHRNA7 (cholinergic receptor nicotinic alpha 7 subunit)
- GABRR1 (gamma-aminobutyric acid type A receptor subunit rho1)
- SHANK1 (SH3 and multiple ankyrin repeat domains 1)
- P2RX3 (purinergic receptor P2X 3)
- MAPK3 (mitogen-activated protein kinase 3)
- UBE3A (ubiquitin protein ligase E3A)
- BACE1 (beta-secretase 1)
- SHANK3 (SH3 and multiple ankyrin repeat domains 3)
- ADCY1 (adenylate cyclase 1)
- CX3CR1 (C-X3-C motif chemokine receptor 1)
- NTNG2 (netrin G2)

Genes annotated directly: involved in, IBA; IEA (12):
IQSEC2, DLGAP3, BTBD9, LRRC4C, DLGAP2, PRKN, PXK, NXPH4, GRIK2, BCR, NXPH1, ARRB2

Further genes annotated to more specific terms (228):
OXTR, CHRNB3, DTNBP1, NLGN2, PPP3R1, APP, LAMP5, GRM5, BRSK1, CBLN1, RAB5A, C1QL1, TMEM25, ATAD1, LOC114675624, PLCB1, NSMF, STX1B, PRKCG, GGCX, CACNG2, CBLN3, RIMS2, SHISA6, BEST1,
GNAO1, F2R, ADRB2, EIF4E, KCNB1, IGSF21, DRD4, JPH4, ZDHHC17, PNKD, CRHR2, MME, SQSTM1, AKAP5, SLC7A10, CHRNA1, SCT, NTRK2, NRN1, LOC719678, EPHA4, RAPSN, PLCL1, SLC6A9, PLK2,
CNR2, NPAS4, FXR1, HIP1, NLGN1, C1QL2, GRIN2B, NEFH, CACNG4, CNRIP1, SYN1, GRM6, LGMN, RAP1B, GRM1, NEFL, TRIO, CYP46A1, SHISA8, EFNB3, DRD3, RAP1A, MDGA2, GRM8, ATG5,
RIMS3, SV2B, CALM2, INA, DRD1, CACNG3, GRIN2D, SORCS3, OPRM1, TSPOAP1, GPR151, OPHN1, CCR2, CASK, CSPG5, GRM7, APOE, GSK3B, SYT1, RASGRF1, PLCL2, YWHAG, SHISA7, CAMK2D, SNAPIN,
ADIPOQ, RAB3A, VPS18, TMEM108, NGFR, BGLAP, SLC38A1, EPHB2, SNX14, SLC4A10, C1QL3, SYT8, NEUROD2, CHRNA3, GRM4, MPP2, GSG1L, A0A5F7ZJN7, CHRM2, DGKI, CLMP, PRKCB, DVL1, CALM1, CACNG7,
CHRNA5, GPR158, SLC24A1, NFATC4, ADGRB1, MAP1A, CHRD, NMU, C1QL4, RIMS1, AGER, FXR2, CHRNA4, DLG4, FBXO45, CHRNA6, ACE, CACNG8, JPH3, NDST1, SORCS2, CALHM2, MAPK8IP2, GHSR, NALCN,
CAMK2A, CBLN2, CACNB4, PRRT2, PREPL, PRRT1, NOG, CALM3, CACNG5, IGF1, MCTP1, LZTS1, ADRA2A, SLC1A1, FMR1, GIPC1, RNF167, FBXO2, MCTP2, PMCH, MYO6, RASGRF2, USP46, PLAT, GRM3,
KCTD13, SLC4A8, CHRM1, CCL2, PRKACA, CDC20, CHRNA2, SLC8A3, CDK5, FLOT1, GLRA3, SYT13, SYT5, C1QTNF3, MDGA1, SHISA9, SLC8A2, SYT12, DRD2, CAMK2B, ZDHHC12, KIF5B, ABL1, CAMK2G, SIPA1L1,
WNT7A, MAPKAPK3, CUX2, BRAF, CBLN4, FBXL20, ATF4, IGSF11, GUCY1A1, VGF, STX1A, CALB2, NPS, LGI1, CRHR1, GRM2, YTHDF1, SYT2, NCDN, ANAPC2, NEURL1, STXBP5L, CLN3, HCRT, SV2C,
NETO1, WNT5A, SLC24A2
